GO term: activin receptor signaling pathway
Species: Xenopus tropicalis
Database: Gene Ontology annotations
Description: The series of molecular signals initiated by an extracellular ligand binding to an activin receptor on the surface of a target cell, and ending with the regulation of a downstream cellular process, e.g. transcription.
Identifier: GO:0032924
Synonyms: activin receptor signalling pathway
Parent terms: is a transforming growth factor beta receptor superfamily signaling pathway
Aspect: biological process
Evidence codes: IBA biological aspect of ancestor; IEA electronic annotation; ISS sequence or structural similarity

Genes annotated directly (3):
- acvr1 (activin A receptor type 1): acts upstream of or within, IEA
- foxh1 (forkhead box H1): acts upstream of or within, ISS
- acvr1b (activin A receptor type 1B): acts upstream of or within, IEA | involved in, IBA

Genes annotated directly: involved in, IBA (8):
acvr1c acvr2a acvr2b smad2 smad3 tgfbr1 tgfbr2 tgfbr2l
